# uroporphyrin-III C-methyltransferase activity

Organism: Candida dubliniensis CD36
Source: Gene Ontology annotations
Aspect: molecular function
Evidence codes: IEA electronic annotation

Catalysis of the reaction: uroporphyrinogen III + 2 S-adenosyl-L-methionine = precorrin-2 + 2 S-adenosyl-L-homocysteine + H+.

Genes annotated directly (1):
- CD36_17440 (putative SUMT): enables, IEA

Identifier: GO:0004851
Parent terms: is a C-methyltransferase activity; is a S-adenosylmethionine-dependent methyltransferase activity
